microRNA set: positive regulation of brain-derived neurotrophic factor receptor signaling pathway (GO:0031550)
Species: Homo sapiens
Database: miEAA, GO Annotations indirect mature

microRNAs (46):
hsa-miR-4436a, hsa-miR-6782-5p, hsa-miR-4756-5p, hsa-miR-22-3p, hsa-miR-6127, hsa-miR-6077, hsa-miR-16-5p, hsa-miR-1286, hsa-miR-1321, hsa-miR-4510, hsa-miR-548bb-3p, hsa-miR-106b-5p, hsa-miR-5000-3p, hsa-miR-6130, hsa-miR-548h-3p, hsa-miR-96-5p, hsa-miR-182-5p, hsa-miR-92a-1-5p, hsa-miR-548ac, hsa-miR-6129, hsa-miR-766-5p, hsa-miR-4709-3p, hsa-miR-6873-5p, hsa-miR-10a-5p, hsa-miR-6771-3p,
hsa-miR-132-3p, hsa-miR-6880-5p, hsa-miR-30a-5p, hsa-miR-548d-3p, hsa-miR-335-5p, hsa-miR-93-5p, hsa-miR-3121-5p, hsa-miR-548z, hsa-miR-210-3p, hsa-miR-124-3p, hsa-miR-613, hsa-miR-4739, hsa-miR-204-5p, hsa-miR-7106-5p, hsa-miR-206, hsa-miR-223-3p, hsa-miR-1-5p, hsa-miR-6133, hsa-miR-548as-3p, hsa-miR-1-3p, hsa-miR-15a-5p
